# capillary hemangioma

Organism: Rattus norvegicus
Source: Rat Genome Database disease ontology annotations
Evidence codes: ISO sequence orthology

A hemangioma that is characterized by the presence of capillary-sized vascular channels without prominent epithelioid endothelial cells.

Genes annotated directly (15):
- Pik3ca (phosphatidylinositol-4,5-bisphosphate 3-kinase, catalytic subunit alpha): ISO from ClinVar PMID:25741868
- Bmp2 (bone morphogenetic protein 2): ISO from ClinVar
- Ogt (O-linked N-acetylglucosamine (GlcNAc) transferase): ISO from ClinVar PMID:25741868
- Npc1 (NPC intracellular cholesterol transporter 1): ISO from ClinVar PMID:25741868
- Fgd1 (FYVE, RhoGEF and PH domain containing 1): ISO from ClinVar PMID:25741868
- Slc17a5 (solute carrier family 17 member 5): ISO from ClinVar
- Trit1 (tRNA isopentenyltransferase 1): ISO from ClinVar PMID:25741868
- Ccn1 (cellular communication network factor 1): disease progression, ISO PMID:33587560
- Kat6a (lysine acetyltransferase 6A): ISO from ClinVar PMID:25741868
- Kif1a (kinesin family member 1A): ISO from ClinVar PMID:25741868
- Ep300 (EP300 lysine acetyltransferase): ISO from ClinVar PMID:25741868
- Bcor (BCL6 co-repressor): ISO from ClinVar
- Asxl2 (ASXL transcriptional regulator 2): ISO from ClinVar PMID:27693232
- H3f3a (H3.3 histone A): ISO from ClinVar PMID:25741868
- Ptpn11 (protein tyrosine phosphatase, non-receptor type 11): ISO from ClinVar PMID:11704759

Further genes annotated to more specific terms (24):
- Fat4 (FAT atypical cadherin 4)
- Epas1 (endothelial PAS domain protein 1)
- Myh9 (myosin, heavy chain 9)
- Slc2a1 (solute carrier family 2 member 1)
- Map3k3 (mitogen activated protein kinase kinase kinase 3)
- Antxr1 (ANTXR cell adhesion molecule 1)
- Cxcr4 (C-X-C motif chemokine receptor 4)
- Kmt5a (lysine methyltransferase 5A)
- Cftr (CF transmembrane conductance regulator)
- Notch4 (notch receptor 4)
- Hif1a (hypoxia inducible factor 1 subunit alpha)
- Vhl (von Hippel-Lindau tumor suppressor)
- Ndrg1 (N-myc downstream regulated 1)
- Eif2ak4 (eukaryotic translation initiation factor 2 alpha kinase 4)
- Flt4 (Fms related receptor tyrosine kinase 4)
- Hey1 (hes-related family bHLH transcription factor with YRPW motif 1)
- Slc18a1 (solute carrier family 18 member A1)
- Kdr (kinase insert domain receptor)
- Ccnd1 (cyclin D1)
- Mmp3 (matrix metallopeptidase 3)
- Brd4 (bromodomain containing 4)
- Dll4 (delta like canonical Notch ligand 4)
- Vegfa (vascular endothelial growth factor A)
- Braf (B-Raf proto-oncogene, serine/threonine kinase)

Identifier: DOID:2725
Synonyms: capillary haemangioma; capillary hemangiomas; cellular hemangioma of infancy; congenital vascular hamartoma; congenital vascular naevus; infantile hemangioma
Parent terms: is a bone benign neoplasm; is a capillary disease; is a hemangioma; is a orbital disease
Child terms with annotated genes: pulmonary venoocclusive disease 2 (1); hemangioblastoma (16); Infantile Capillary Hemangioma (7)
